microRNA set: ATAD3A
Species: Homo sapiens
Database: miEAA, miRTarBase mature

microRNAs (4):
hsa-miR-149-5p hsa-miR-124-3p hsa-miR-92a-3p hsa-miR-24-3p
